# COLO205-large intestine

Organism: Homo sapiens
Source: Enrichr library Achilles fitness
Set type: genes whose shRNA knockdown changes the fitness of a cancer cell line more than in other lines
Resource: http://www.broadinstitute.org/achilles

Fitness increased (117):
- CNDP2 (carnosine dipeptidase 2)
- ZNF138 (zinc finger protein 138)
- EGFL6 (EGF like domain multiple 6)
- PLXNB1 (plexin B1)
- ZBTB22 (zinc finger and BTB domain containing 22)
- TCOF1 (treacle ribosome biogenesis factor 1)
- UBE2D3 (ubiquitin conjugating enzyme E2 D3)
- GOLGA4 (golgin A4)
- CHRNB2 (cholinergic receptor nicotinic beta 2 subunit)
- ALDOA (aldolase, fructose-bisphosphate A)
- DDX17 (DEAD-box helicase 17)
- ZMYM1 (zinc finger MYM-type containing 1)
- CASP8 (caspase 8)
- MORF4L1 (mortality factor 4 like 1)
- CLSTN2 (calsyntenin 2)
- ZNF514 (zinc finger protein 514)
- FOXK1 (forkhead box K1)
- CRACR2A (calcium release activated channel regulator 2A)
- ZNF728 (zinc finger protein 728)
- HNRNPH2 (heterogeneous nuclear ribonucleoprotein H2)
- AP4S1 (adaptor related protein complex 4 subunit sigma 1)
- IL12A (interleukin 12A)
- RPL36A-HNRNPH2 (RPL36A-HNRNPH2 readthrough)
- PLPP1 (phospholipid phosphatase 1)
- ELAC1 (elaC ribonuclease Z 1)
- ADAM22 (ADAM metallopeptidase domain 22)
- ZNF729 (zinc finger protein 729)
- MUC7 (mucin 7, secreted)
- SLCO1B1 (solute carrier organic anion transporter family member 1B1)
- SCN1A (sodium voltage-gated channel alpha subunit 1)
- MPO (myeloperoxidase)
- DMAC2L (distal membrane arm assembly component 2 like)
- OGFR (opioid growth factor receptor)
- ALDH1B1 (aldehyde dehydrogenase 1 family member B1)
- OR51T1 (olfactory receptor family 51 subfamily T member 1)
- SKA2 (spindle and kinetochore associated complex subunit 2)
- BTK (Bruton tyrosine kinase)
- PRDX1 (peroxiredoxin 1)
- KIF16B (kinesin family member 16B)
- TAS2R5 (taste 2 receptor member 5)
- MS4A6E (membrane spanning 4-domains A6E)
- TUBB (tubulin beta class I)
- CNBP (CCHC-type zinc finger nucleic acid binding protein)
- NUP58 (nucleoporin 58)
- ACAT1 (acetyl-CoA acetyltransferase 1)
- ZNF79 (zinc finger protein 79)
- ZFP36L1 (ZFP36 like 1 zinc finger CCCH-type)
- ZNRF2 (zinc and ring finger 2)
- MED20 (mediator complex subunit 20)
- SIX6 (SIX homeobox 6)
- PLA2G6 (phospholipase A2 group VI)
- PRRG4 (proline rich and Gla domain 4)
- PPFIA3 (PPFI scaffold protein A3)
- RNF168 (ring finger protein 168)
- NDUFAB1 (NADH:ubiquinone oxidoreductase subunit AB1)
- ITGAV (integrin subunit alpha V)
- NPEPPS (aminopeptidase puromycin sensitive)
- SMARCA4 (SWI/SNF related BAF chromatin remodeling complex subunit ATPase 4)
- ANXA4 (annexin A4)
- TUBB4B (tubulin beta 4B class IVb)
- SRSF4 (serine and arginine rich splicing factor 4)
- EDA (ectodysplasin A)
- VRK3 (VRK serine/threonine kinase 3)
- SOCS4 (suppressor of cytokine signaling 4)
- GPS1 (G protein pathway suppressor 1)
- PLAAT1 (phospholipase A and acyltransferase 1)
- MAPKAPK2 (MAPK activated protein kinase 2)
- KCMF1 (potassium channel modulatory factor 1)
- RBM47 (RNA binding motif protein 47)
- CYP26A1 (cytochrome P450 family 26 subfamily A member 1)
- USP9X (ubiquitin specific peptidase 9 X-linked)
- PTDSS2 (phosphatidylserine synthase 2)
- RANBP9 (RAN binding protein 9)
- ENTPD3 (ectonucleoside triphosphate diphosphohydrolase 3)
- TLE3 (TLE family member 3, transcriptional corepressor)
- LPP (LIM domain containing preferred translocation partner in lipoma)
- HTR4 (5-hydroxytryptamine receptor 4)
- FBXW2 (F-box and WD repeat domain containing 2)
- CNGA3 (cyclic nucleotide gated channel subunit alpha 3)
- EIF6 (eukaryotic translation initiation factor 6)
- NGF (nerve growth factor)
- SPINK1 (serine peptidase inhibitor Kazal type 1)
- USPL1 (ubiquitin specific peptidase like 1)
- INPP5F (inositol polyphosphate-5-phosphatase F)
- PRPF38B (pre-mRNA processing factor 38B)
- AVIL (advillin)
- ATP2A2 (ATPase sarcoplasmic/endoplasmic reticulum Ca2+ transporting 2)
- XBP1 (X-box binding protein 1)
- FBN2 (fibrillin 2)
- CLASP1 (cytoplasmic linker associated protein 1)
- ZNF560 (zinc finger protein 560)
- ZNF257 (zinc finger protein 257)
- IL22 (interleukin 22)
- UBE2R2 (ubiquitin conjugating enzyme E2 R2)
- ZBTB40 (zinc finger and BTB domain containing 40)
- FOXK2 (forkhead box K2)
- TUBGCP3 (tubulin gamma complex component 3)
- GIT2 (GIT ArfGAP 2)
- ZNF222 (zinc finger protein 222)
- NOP16 (NOP16 nucleolar protein)
- CFAP20 (cilia and flagella associated protein 20)
- DDX27 (DEAD-box helicase 27)
- NRIP1 (nuclear receptor interacting protein 1)
- VN1R5 (vomeronasal 1 receptor 5 (gene/pseudogene))
- BCR (BCR activator of RhoGEF and GTPase)
- OGFOD2 (2-oxoglutarate and iron dependent oxygenase domain containing 2)
- SNAPIN (SNAP associated protein)
- BCHE (butyrylcholinesterase)
- NR4A3 (nuclear receptor subfamily 4 group A member 3)
- EMX2 (empty spiracles homeobox 2)
- OCM (oncomodulin)
- HNF4G (hepatocyte nuclear factor 4 gamma)
- PKM (pyruvate kinase M1/2)
- ZNF423 (zinc finger protein 423)
- ZNF773 (zinc finger protein 773)
- MAP4K3 (mitogen-activated protein kinase kinase kinase kinase 3)
- CDH20 (cadherin 20)

Fitness decreased (122):
PPP2R2A, ULBP3, TRIM62, EIF5AL1, ST7, MICU1, CALML5, EIF5A, PPP6C, TAF3, GAP43, CD248, RPS10-NUDT3, RAB10, BLOC1S1-RDH5, POU4F3, BMP7, DGKQ, SLC37A1, ZNF775, ATXN7, KMT2C, MYLK3, ACO2, FCRLA,
APOM, HSPA8, NF1, LANCL1, U2AF1L4, HOXA9, MTNR1B, RPS25, DPP9, EIF2B3, OTUD7B, ARF4, ULBP1, OIT3, PNPT1, EZH2, AKAP10, RPS10, P2RY10, CCND3, ATP1A3, TOX2, LYRM7, CDX4, CHRNB1,
ARPC4, PSMD2, SULT1C4, ARPIN-AP3S2, CPB1, NHLH2, IRS2, ZNF81, ADSL, HOXA4, ROCK2, CISH, IKBKG, USP34, DDX19B, LTB4R, ZNF573, APC, MASTL, TPO, HNRNPM, CFLAR, QARS, KHSRP, VPS28,
PFN4, NUMBL, KLF5, ATF6, BRAF, ABCC11, PSKH1, ZNF500, HSPA2, ACSL6, EEF1A1, SLC23A1, NDUFB2, BCL2L1, PLPP4, CTNNB1, RICTOR, PRSS55, MXI1, MAPRE2, IMPG2, MYL12A, OR1S1, USP20, FAU,
PPP2CA, CDKN1A, POMC, MYL12B, IGFBP5, AFP, RYR2, RIMS3, KCNJ10, SLC25A12, PSMC4, SLC25A22, ATP12A, SUMO2, UGT1A5, POLR2E, BLOC1S1, USP14, RNF138, GATA6, GATAD2A, FBXW11
